# TG(20:2n6/16:1(9Z)/22:5(7Z,10Z,13Z,16Z,19Z))

Organism: Homo sapiens
Source: Harmonizome dataset HMDB Metabolites of Enzymes
Set type: metabolite
Association: protein-metabolite associations by manual literature curation
Measurement: association by literature curation

Genes (34):
- APOA1 (apolipoprotein A1)
- APOA4 (apolipoprotein A4)
- APOA5 (apolipoprotein A5)
- APOB (apolipoprotein B)
- APOC3 (apolipoprotein C3)
- APOE (apolipoprotein E)
- CD36 (CD36 molecule (CD36 blood group))
- CEL (carboxyl ester lipase)
- CES1 (carboxylesterase 1)
- CETP (cholesteryl ester transfer protein)
- CPT1A (carnitine palmitoyltransferase 1A)
- CPT1B (carnitine palmitoyltransferase 1B)
- CPT2 (carnitine palmitoyltransferase 2)
- DGAT1 (diacylglycerol O-acyltransferase 1)
- DGAT2 (diacylglycerol O-acyltransferase 2)
- LIPA (lipase A, lysosomal acid type)
- LIPC (lipase C, hepatic type)
- LIPE (lipase E, hormone sensitive type)
- LIPF (lipase F, gastric type)
- LIPG (lipase G, endothelial type)
- LPL (lipoprotein lipase)
- MGLL (monoglyceride lipase)
- MOGAT1 (monoacylglycerol O-acyltransferase 1)
- MOGAT2 (monoacylglycerol O-acyltransferase 2)
- MOGAT3 (monoacylglycerol O-acyltransferase 3)
- MTTP (microsomal triglyceride transfer protein)
- P4HB (prolyl 4-hydroxylase subunit beta)
- PLB1 (phospholipase B1)
- PNLIP (pancreatic lipase)
- PNLIPRP1 (pancreatic lipase related protein 1)
- PNLIPRP2 (pancreatic lipase related protein 2 (gene/pseudogene))
- PNPLA3 (patatin like domain 3, 1-acylglycerol-3-phosphate O-acyltransferase)
- PNPLA4 (patatin like domain 4, phospholipase and triacylglycerol lipase)
- SLC27A1 (solute carrier family 27 member 1)

Link: http://www.hmdb.ca/metabolites/HMDB53378
